Gene list: hsa-miR-1260a
Species: Homo sapiens
Database: Harmonizome dataset MiRTarBase microRNA Targets
Description: microRNA 1260a. microRNAs (miRNAs) are short (20-24 nt) non-coding RNAs that are involved in post-transcriptional regulation of gene expression in multicellular organisms by affecting both the stability and translation of mRNAs. miRNAs are transcribed by RNA polymerase II as part of capped and polyadenylated primary transcripts (pri-miRNAs) that can be either protein-coding or non-coding. The primary transcript is cleaved by the Drosha ribonuclease III enzyme to produce an approximately 70-nt stem-loop precursor miRNA (pre-miRNA), which is further cleaved by the cytoplasmic Dicer ribonuclease to generate the mature miRNA and antisense miRNA star (miRNA*) products. The mature miRNA is incorporated into a RNA-induced silencing complex (RISC), which recognizes target mRNAs through imperfect base pairing with the miRNA and most commonly results in translational inhibition or destabilization of the target mRNA. The RefSeq represents the predicted microRNA stem-loop. [provided by RefSeq, Sep 2009] (NCBI Entrez Gene Database, 100302236)
Link: http://mirtarbase.mbc.nctu.edu.tw/php/detail.php?mirtid=MIRT035849
Set type: microRNA
Association: target gene-microRNA associations from low-throughput or high-throughput microRNA targeting studies
Measurement: association by data aggregation

Genes (4):
- DDX1 (DEAD-box helicase 1)
- HNRNPAB (heterogeneous nuclear ribonucleoprotein A/B)
- TMEM41A (transmembrane protein 41A)
- ZNF432 (zinc finger protein 432)
